meiotic gene conversion
Homo sapiens, Gene Ontology annotations

The cell cycle process in which genetic information is transferred from one helix to another. It often occurs in association with general genetic recombination events, and is believed to be a straightforward consequence of the mechanisms of general recombination and DNA repair. For example, meiosis might yield three copies of the maternal version of an allele and only one copy of the paternal allele, indicating that one of the two copies of the paternal allele has been changed to a copy of the maternal allele.

Identifier: GO:0006311
Synonyms: gene conversion without reciprocal crossover
Parent terms: is a gene conversion; is a meiosis I cell cycle process
Aspect: biological process
Evidence codes: IDA direct assay; IEA electronic annotation; ISS sequence or structural similarity

Genes annotated directly (3):
- PRDM9 (PR/SET domain 9): acts upstream of or within, IDA PMID:21750151
- RNF212 (ring finger protein 212): involved in, ISS
- TEX11 (testis expressed 11): involved in, ISS; IEA
